microRNA set: PSIP1
Species: Homo sapiens
Database: miEAA, miRTarBase mature

microRNAs (4):
- hsa-miR-193b-3p
- hsa-miR-155-5p
- hsa-miR-375-3p
- hsa-miR-1-3p
